Disease: Kearns-Sayre syndrome
Species: Xenopus tropicalis
Database: Alliance of Genome Resources disease annotations
Description: A chronic progressive external ophthalmoplegia characterized by progressive external ophthalmoplegia, pigmentary retinopathy, and one or more of heart block, cerebellar ataxia, or a cerebrospinal fluid protein level above 100 mg/dl, that has material basis in deletion of mitochondrial DNA. Onset is before 20 years of age.
Identifier: DOID:12934
Synonyms: chronic progressive external ophthalmoplegia with myopathy; CPEO with myopathies; CPEO with myopathy; CPEO with ragged-red fibers; Kearn Sayre Mitochondrial Cytopathy; Kearns-Sayre Mitochondrial Cytopathy
Parent terms: is a cardiomyopathy; is a retinitis pigmentosa; is a chronic progressive external ophthalmoplegia; is a syndrome; is a Mitochondrial Cytopathy
Evidence codes: IEA electronic annotation

Associated genes (1):
- tfam (transcription factor A, mitochondrial): implicated via orthology, IEA based on Tfam (Mmu)
